# AP-2 adaptor complex (GO:0030122)

Organism: Mus musculus
Source: miEAA, GO Annotations indirect mature

microRNAs (49):
mmu-miR-10a-5p mmu-miR-10b-5p mmu-miR-1195 mmu-miR-1199-5p mmu-miR-126a-3p mmu-miR-17-5p mmu-miR-1927 mmu-miR-1930-5p mmu-miR-1958 mmu-miR-223-3p mmu-miR-24-3p mmu-miR-26a-5p mmu-miR-29a-3p mmu-miR-29b-3p mmu-miR-29c-3p mmu-miR-3065-5p mmu-miR-3082-5p mmu-miR-3089-5p mmu-miR-3093-5p mmu-miR-30a-5p mmu-miR-30b-5p mmu-miR-30c-5p mmu-miR-30d-5p mmu-miR-30e-5p mmu-miR-3102-3p
mmu-miR-3109-3p mmu-miR-324-3p mmu-miR-339-5p mmu-miR-384-5p mmu-miR-425-5p mmu-miR-431-5p mmu-miR-466f-3p mmu-miR-466i-3p mmu-miR-466m-3p mmu-miR-466o-3p mmu-miR-5101 mmu-miR-541-5p mmu-miR-574-5p mmu-miR-665-3p mmu-miR-669e-5p mmu-miR-694 mmu-miR-702-3p mmu-miR-706 mmu-miR-709 mmu-miR-712-5p mmu-miR-758-3p mmu-miR-7b-5p mmu-miR-804 mmu-miR-9-5p
